Histamine H1 receptor mediated signaling pathway
Homo sapiens, PANTHER Pathway, Enrichment Map gene sets

Identifier: P04385

Genes (41):
- PRKCI (protein kinase C iota)
- HRH1 (histamine receptor H1)
- GNG10 (G protein subunit gamma 10)
- GNG12 (G protein subunit gamma 12)
- GNB3 (G protein subunit beta 3)
- PLCG1 (phospholipase C gamma 1)
- PRKCE (protein kinase C epsilon)
- GNB4 (G protein subunit beta 4)
- GNB2 (G protein subunit beta 2)
- PRKCB (protein kinase C beta)
- PRKCD (protein kinase C delta)
- PLCE1 (phospholipase C epsilon 1)
- GNG8 (G protein subunit gamma 8)
- ITPR1 (inositol 1,4,5-trisphosphate receptor type 1)
- GNG4 (G protein subunit gamma 4)
- PLCD1 (phospholipase C delta 1)
- PLCL1 (phospholipase C like 1 (inactive))
- GNA14 (G protein subunit alpha 14)
- GNAQ (G protein subunit alpha q)
- ITPR3 (inositol 1,4,5-trisphosphate receptor type 3)
- GNB1 (G protein subunit beta 1)
- PLCB3 (phospholipase C beta 3)
- ITPR2 (inositol 1,4,5-trisphosphate receptor type 2)
- GNG3 (G protein subunit gamma 3)
- PLCB1 (phospholipase C beta 1)
- PRKCA (protein kinase C alpha)
- PRKCZ (protein kinase C zeta)
- PLCD4 (phospholipase C delta 4)
- PLCZ1 (phospholipase C zeta 1)
- GNG2 (G protein subunit gamma 2)
- PRKCH (protein kinase C eta)
- GNG7 (G protein subunit gamma 7)
- PLCB2 (phospholipase C beta 2)
- PLCG2 (phospholipase C gamma 2)
- GNB5 (G protein subunit beta 5)
- PRKCG (protein kinase C gamma)
- PLCB4 (phospholipase C beta 4)
- GNGT2 (G protein subunit gamma transducin 2)
- PRKCQ (protein kinase C theta)
- GNG5 (G protein subunit gamma 5)
- GNA11 (G protein subunit alpha 11)
